microRNA set: GO0001618 viral receptor activity
Species: Homo sapiens
Database: miEAA, miRWalk GO mature

microRNAs (5):
hsa-miR-877-3p, hsa-miR-340-5p, hsa-miR-25-3p, hsa-miR-16-5p, hsa-miR-26b-5p
